positive regulation of cell projection organization
Rattus norvegicus, Gene Ontology annotations

Any process that activates or increases the frequency, rate or extent of the process involved in the formation, arrangement of constituent parts, or disassembly of cell projections.

Identifier: GO:0031346
Synonyms: positive regulation of cell projection organisation; up regulation of cell projection organization; up-regulation of cell projection organization; upregulation of cell projection organization
Parent terms: is a regulation of cell projection organization; is a positive regulation of cellular component organization
Regulates: positively regulates cell projection organization
Child terms with annotated genes: positive regulation of neuron projection development (246); positive regulation of axonogenesis (98); positive regulation of dendrite morphogenesis (68); positive regulation of plasma membrane bounded cell projection assembly (142); positive regulation of neuron projection arborization (8); positive regulation of lamellipodium organization (38); positive regulation of dendritic spine maintenance (8)
Aspect: biological process
Further genes annotated only to more specific terms: 479
Evidence codes: IDA direct assay; IEA electronic annotation; IMP mutant phenotype; ISO sequence orthology

Genes annotated directly (10):
- Itga2 (integrin subunit alpha 2): involved in, IMP PMID:9878098
- Rab8b (RAB8B, member RAS oncogene family): involved in, IDA PMID:11278749
- Kat2a (lysine acetyltransferase 2A): involved in, IMP PMID:20691906
- Ntrk2 (neurotrophic receptor tyrosine kinase 2): involved in, IEA
- Plxnb2 (plexin B2): involved in, IEA
- Plek2 (pleckstrin 2): acts upstream of or within, ISO
- Prom2 (prominin 2): involved in, ISO
- Efemp1 (EGF-like fibulin extracellular matrix protein 1): involved in, IDA PMID:18803302; IMP PMID:18803302
- Mtor (mechanistic target of rapamycin kinase): involved in, IEA
- Lcn2 (lipocalin 2): involved in, IDA PMID:19129400
